GO term: 2-(3-amino-3-carboxypropyl)histidine synthase activity
Species: Xenopus tropicalis
Database: Gene Ontology annotations
Description: Catalysis of the reaction S-adenosyl-L-methionine + L-histidine-[translation elongation factor 2] = S-methyl-5-thioadenosine + 2-[(3S)-3-amino-3-carboxypropyl]-L-histidine-[translation elongation factor 2].
Identifier: GO:0090560
Parent terms: is a transferase activity, transferring alkyl or aryl (other than methyl) groups
Aspect: molecular function
Evidence codes: IEA electronic annotation

Genes annotated directly (2):
- dph2 (diphthamide biosynthesis 2): enables, IEA
- dph1 (diphthamide biosynthesis 1): enables, IEA
